positive regulation of hair cycle
Homo sapiens, Gene Ontology annotations

Any process that activates or increases the frequency, rate or extent of the cyclical phases of growth (anagen), regression (catagen), quiescence (telogen), and shedding (exogen) in the life of a hair.

Identifier: GO:0042635
Synonyms: up regulation of hair cycle; up-regulation of hair cycle; upregulation of hair cycle
Parent terms: is a regulation of hair cycle; is a positive regulation of multicellular organismal process
Regulates: positively regulates hair cycle
Aspect: biological process
Evidence codes: IEA electronic annotation; ISS sequence or structural similarity

Genes annotated directly (2):
- TERT (telomerase reverse transcriptase): involved in, ISS; IEA
- TSKU (tsukushi, small leucine rich proteoglycan): involved in, ISS; IEA
